GO term: phosphate-containing compound metabolic process
Species: Nakaseomyces glabratus CBS 138
Database: Gene Ontology annotations
Description: The chemical reactions and pathways involving the phosphate group, the anion or salt of any phosphoric acid.
Identifier: GO:0006796
Synonyms: phosphate metabolism
Parent terms: is a metabolic process
Child terms with annotated genes: phosphorylation (109); dephosphorylation (16)
Aspect: biological process
Evidence codes: IEA electronic annotation

Genes annotated directly (2):
- CAGL0H02233g: acts upstream of or within, IEA
- IPP1 (inorganic diphosphatase IPP1): acts upstream of or within, IEA

Further genes annotated to more specific terms (125):
DUN1, VPS15, CAGL0G05720g, CAGL0H08019g, CAGL0J05940g, CAGL0K11550g, CAGL0I06248g, CAGL0M09361g, YGK3, CAGL0K08514g, CAGL0K11990g, SLT2, CAGL0E05720g, CAGL0B03377g, CAGL0K01661g, GCN2, BCK1, IRE1, PHO85, CAGL0I08349g, CAGL0M08316g, CAGL0I04422g, PBS2, CAGL0G09020g, CAGL0M10153g,
CAGL0C04499g, YPK2, CAGL0J08657g, CAGL0B04301g, CAGL0B04147g, CAGL0I07513g, CAGL0F06809g, CAGL0M13167g, CAGL0D06600g, CAGL0A04301g, CAGL0H01837g, CAGL0H10318g, CAGL0I09064g, CAGL0F03707g, CAGL0C05005g, CAGL0F00913g, CAGL0K12496g, CAGL0G01320g, CAGL0K02167g, CAGL0L12650g, CAGL0K05709g, CAGL0H10208g, CAGL0L00869g, CAGL0K02299g, CAGL0G06138g,
STE11, CAGL0B01925g, CAGL0C05423g, KSS1, CAGL0I03498g, CAGL0M11396g, CAGL0J05082g, CAGL0I05038g, CAGL0D02464g, CAGL0F09075g, CAGL0M08404g, PKH2, CKA1, CAGL0K01617g, CBK1, CAGL0I08899g, CAGL0H01639g, CAGL0M03729g, CAGL0G03047g, ATG1, CAGL0G04455g, SKY1, CAGL0L02827g, CAGL0C02893g, CAGL0M02519g,
CAGL0H03245g, CAGL0D01694g, CKA2, SSK2, YAK1, CAGL0G02607g, CAGL0K07458g, CAGL0J11308g, CAGL0D02244g, CAGL0K11275g, CAGL0L06820g, CAGL0L07810g, SNF1, CAGL0F05973g, CAGL0K04301g, CAGL0K00693g, CAGL0M13541g, CAGL0G01716g, CAGL0H03553g, HOG1, CAGL0H06259g, CAGL0L04180g, CAGL0E00649g, RAD53, CAGL0D02002g,
CAGL0H00979g, CAGL0C03509g, CAGL0F03311g, CAGL0J03256g, CAGL0J11638g, CAGL0M08360g, CAGL0J04972g, CAGL0K10604g, SLN1, FUS3, RIM15, CAGL0L11550g, CAGL0I05390g, CAGL0M02299g, CAGL0J03872g, CAGL0K06479g, CAGL0F08415g, CAGL0H09152g, CAGL0B03509g, MKK1, CAGL0M06765g, CAGL0I09504g, CAGL0J03432g, CAGL0H07535g, CAGL0F00649g
